Organism: Homo sapiens
Source: MSigDB 2026.2.Hs, GO biological process

Members (7):
ZFPM1, NOTCH1, HEY1, SMAD4, DCHS1, OLFM1, GATA4

Gene set: GOBP_ATRIOVENTRICULAR_VALVE_FORMATION
atrioventricular valve formation
Exact source: GO:0003190
